Gene set: cell projection assembly (GO:0030031)
Species: Danio rerio
Database: FishEnrichr library GO Biological Process 2018
Set type: genes annotated to a Gene Ontology biological process

Genes (25):
cdc42, cdc42l, cdc42l2, cyfip1, cyfip2, llgl1, llgl2, LOC100537765, nckap1, nckap1l, parvaa, parvab, parvb, parvg, prkci, rac1a, rac1b, rac1l, rac2, rhoj, rhoq, rhoua, rhoub, rhov, si:ch211-133l11
